# BLOC-1 complex (GO:0031083)

Organism: Mus musculus
Source: miEAA, GO Annotations indirect mature

microRNAs (51):
- mmu-miR-466k
- mmu-miR-709
- mmu-miR-297c-5p
- mmu-miR-706
- mmu-miR-425-5p
- mmu-miR-34c-5p
- mmu-miR-362-3p
- mmu-miR-3100-5p
- mmu-miR-449b
- mmu-miR-19a-3p
- mmu-miR-329-3p
- mmu-miR-292a-5p
- mmu-miR-449c-5p
- mmu-miR-544-5p
- mmu-miR-297a-5p
- mmu-miR-19b-3p
- mmu-miR-466g
- mmu-miR-804
- mmu-miR-1946b
- mmu-miR-717
- mmu-miR-301b-3p
- mmu-miR-674-5p
- mmu-miR-290a-5p
- mmu-miR-466l-5p
- mmu-miR-3089-5p
- mmu-miR-34b-5p
- mmu-miR-125a-3p
- mmu-miR-1195
- mmu-miR-10a-5p
- mmu-miR-466i-5p
- mmu-miR-509-5p
- mmu-miR-34a-5p
- mmu-miR-339-5p
- mmu-miR-10b-5p
- mmu-miR-3473d
- mmu-miR-741-3p
- mmu-miR-665-3p
- mmu-miR-1199-5p
- mmu-miR-449a-5p
- mmu-miR-3097-3p
- mmu-miR-546
- mmu-miR-15a-5p
- mmu-miR-24-3p
- mmu-miR-9-5p
- mmu-miR-7b-5p
- mmu-miR-181a-5p
- mmu-miR-297b-5p
- mmu-miR-466q
- mmu-miR-450b-3p
- mmu-miR-466d-5p
- mmu-miR-340-5p
